Phenotype: multiseptate vegetative cell
Species: Schizosaccharomyces pombe
Database: PomBase single-locus phenotype annotations
Description: A physical cellular phenotype observed in the vegetative growth phase of the life cycle characterized by the presence of more than one septum in a cell.
Identifier: FYPO:0000118
Synonyms: multiseptate during vegetative growth; septation defects, multiple septa during vegetative growth
Parent terms: is a abnormal subcellular component during vegetative growth; is a septated vegetative cell; is a multiseptate cell
Child terms with annotated genes: elongated multiseptate vegetative cell (108); multinucleate multiseptate vegetative cell (62); multiseptate vegetative cell, septa grouped (16); inviable mononucleate multiseptate vegetative cell (2); inviable after spore germination, single cell division, multiseptate cell (1); inviable stubby multiseptate vegetative cell (1); multiseptate vegetative cell with normal cell length (2)

Genes whose perturbation gives this phenotype (50):
- act1 (actin): cps8-188 (amino_acid_mutation, Not assayed or wild type, microscopy) PMID:10547441
- adg1 (protein adg1): adg1delta (deletion, microscopy) PMID:15689498
- agn1 (cell wall glucan endo-1,3-alpha-glucosidase Agn1): agn1delta (deletion, microscopy) PMID:15689498; agn1delta (deletion, microscopy) PMID:16317047
- ain1 (alpha-actinin): ain1-R216E (amino_acid_mutation, Overexpression, microscopy) PMID:27075176
- alp4 (gamma tubulin complex GCP2 subunit Alp4): alp4-1891 (unknown, Not assayed or wild type, microscopy) PMID:11080156
- ark1 (aurora kinase): ark1-T8 (unknown, Not assayed or wild type, microscopy) PMID:34382912; ark1-T11 (unknown, Not assayed or wild type, microscopy) PMID:25356547
- cbf11 (DNA-binding transcription factor, CBF1/Su(H)/LAG-1 family Cbf11): cbf11delta (deletion, microscopy) PMID:19101542
- cbf12 (DNA-binding transcription factor, CBF1/Su(H)/LAG-1 family Cbf12): cbf12+ (wild_type, Overexpression, microscopy) PMID:19101542
- cdc16 (two-component GAP Cdc16): cdc16-116 (amino_acid_mutation, Not assayed or wild type, microscopy) PMID:8505375; cdc16-D1 (amino_acid_mutation, Not assayed or wild type, microscopy) PMID:38989013
- cdc7 (serine/threonine protein kinase SIN pathway Cdc7): cdc7+ (wild_type, Overexpression, microscopy) PMID:12354095
- ckb1 (CK2 family regulatory subunit Ckb1): ckb1::ura4+ (disruption, Null, microscopy) PMID:8264625
- cpc2 (40S ribosomal protein RACK1): cpc2+ (wild_type, Overexpression, microscopy) PMID:23843946; cpc2delta (deletion, microscopy) PMID:23843946
- elp3 (elongator complex histone acetyltransferase subunit Elp3): elp3delta (deletion, cell growth assay) PMID:22768388
- eng1 (cell septum surface endo-1,3-beta-glucanase Eng1): eng1delta (deletion, microscopy) PMID:15689498; eng1delta (deletion, microscopy) PMID:16317047
- gtb1 (gamma-tubulin): gtb1-Q10A (amino_acid_mutation, Not assayed or wild type, cell growth assay) PMID:18418055; gtb1-K5A (amino_acid_mutation, Not assayed or wild type, cell growth assay) PMID:18418055
- gyp10 (GTPase-activating protein Gyp10): gyp10delta (deletion, cell growth assay) PMID:16291723
- hos2 (class 1 histone deacetylase Hos2): hos2+ (wild_type, Overexpression, microscopy) PMID:22559741
- int6 (translation initiation factor): int6delta (deletion, microscopy) PMID:11071923
- kin1 (MARK/PAR-1 kinase Kin1): kin1delta (deletion, microscopy) PMID:19597328
- med20 (mediator complex subunit Med20): med20delta (deletion, microscopy) PMID:33419777
- med6 (mediator complex subunit Med6): med6delta (deletion, microscopy) PMID:23697806
- mid2 (septin ring organizing protein): mid2delta (deletion, microscopy) PMID:16317047
- myo51 (myosin type V): myo51delta (deletion, microscopy) PMID:24798735
- par1 (serine/threonine protein phosphatase PP2A regulatory subunit B-56 Par1): par1delta (deletion, microscopy) PMID:11380623; par1+ (wild_type, Overexpression, microscopy) PMID:11380623
- pck2 (protein kinase C Pck2): pck2delta (deletion, microscopy) PMID:19625445
- plb1 (lysophospholipase 1): plb1delta (deletion, microscopy) PMID:12715160
- plo1 (Polo kinase Plo1): plo1-534-683 (partial_amino_acid_deletion, Not assayed or wild type, microscopy) PMID:12615979; plo1-FN519AA (amino_acid_mutation, Overexpression, microscopy) PMID:12615979; plo1-ts35 (unknown, Not assayed or wild type, microscopy) PMID:25356547; 14 more
- pmk1 (MAP kinase Pmk1): pmk1delta (deletion, microscopy) PMID:20164182; pmk1delta (deletion, microscopy) PMID:8943330
- pmp1 (dual-specificity MAP kinase phosphatase Pmp1): pmp1delta (deletion, microscopy) PMID:9427748
- pog1 (DNA polymerase): pog1delta (deletion, microscopy) PMID:17868468
- ppa2 (serine/threonine protein phosphatase PP2A catalytic subunit Ppa2): ppa2+ (wild_type, Overexpression, microscopy) PMID:11380623
- ppb1 (calcium-dependent serine/threonine protein phosphatase calcineurin catalytic subunit Ppb1): ppb1delta (deletion, microscopy) PMID:23697806; ppb1delta (deletion, microscopy) PMID:9427748
- prf1 (RNA polymerase II-associated Paf1 complex protein): prf1delta (deletion, microscopy) PMID:32366382
- pxl1 (paxillin-like protein Pxl1): pxl1deltaLIM1,2,3 (partial_amino_acid_deletion, Not assayed or wild type, microscopy) PMID:30332655; pxl1deltaLIM3 (partial_amino_acid_deletion, Not assayed or wild type, microscopy) PMID:30332655; pxl1-M4 (amino_acid_mutation, Not assayed or wild type, microscopy) PMID:30332655
- rng8 (protein Rng8): rng8delta (deletion, microscopy) PMID:24798735
- rng9 (protein Rng9): rng9delta (deletion, microscopy) PMID:24798735
- sec3 (exocyst complex subunit Sec3): sec3-913 (amino_acid_mutation, Not assayed or wild type, microscopy) PMID:28765280
- skb15 (p21-activated protein kinase inhibitor Skb15): skb15delta (deletion, microscopy) PMID:11389855
- spg1 (GTPase Spg1): spg1+ (wild_type, Overexpression, microscopy) PMID:9649519; spg1-GFP (fusion_or_chimera, Not assayed or wild type, microscopy) PMID:20805322
- spn1 (septin Spn1): spn1delta (deletion, microscopy) PMID:25724972
- spn4 (septin Spn4): spn4delta (deletion, microscopy) PMID:25724972
- spo20 (phosphatidylinositol/phosphatidylcholine transfer protein Spo20): spo20-KC104 (amino_acid_mutation, Not assayed or wild type, microscopy) PMID:11294895
- SPOM_SPBC3H7.05C (uncharacterized protein): acn1+ (wild_type, Overexpression, microscopy) PMID:23695302
- spt5 (DSIF transcription elongation factor complex subunit Spt5): spt5delta-CTR (partial_amino_acid_deletion, Not assayed or wild type, microscopy) PMID:32366382
- sst4 (ESCRT 0 complex subunit sst4): sst4delta (deletion, microscopy) PMID:25356547
- sst6 (ESCRT I complex subunit Vps23): sst6delta (deletion, microscopy) PMID:25356547
- vps25 (ESCRT-II subunit protein VPS25): vps25delta (deletion, microscopy) PMID:25356547
- vps32 (ESCRT-III subunit protein Vps32): vps32delta (deletion, microscopy) PMID:25356547
- vps36 (ESCRT-II subunit protein VPS36): vps36delta (deletion, microscopy) PMID:25356547
- yam8 (plasma membrane stretch-activated calcium ion channel Yam8): yam8delta (deletion, microscopy) PMID:11016847

Further genes annotated to more specific terms (105):
- sec10 (exocyst complex subunit Sec10)
- cwf14 (regulator Swf14)
- myo1 (myosin I myo1)
- sec9 (protein transport protein)
- bgs1 (primary septum and spore wall linear 1,3-beta-glucan synthase catalytic subunit Bgs1)
- nuc2 (anaphase-promoting complex TPR lobe subcomplex subunit Apc3)
- pka1 (cAMP-dependent protein kinase catalytic subunit Pka1)
- cdr2 (serine/threonine protein kinase Cdr2)
- sec6 (exocyst complex subunit Exo3)
- med18 (mediator complex subunit Med18)
- chs2 (chitin synthase-like protein 2)
- rst2 (DNA-binding transcription factor, glucose starvation sensing, Rst2)
- sec8 (exocyst complex subunit Exo4)
- nrm1 (protein nrm1)
- rng2 (IQ motif containing GTPase activating protein)
- ssp1 (calcium/calmodulin-dependent (CaMKK) protein kinase Ssp1)
- aps1 (diadenosine 5',5'''-p1,p6-hexaphosphate hydrolase Aps1)
- mid1 (anillin-related medial ring protein Mid1)
- atf1 (Atf-CREB family transcription factor Atf1)
- naa25 (NatB N-acetyltransferase complex regulatory subunit Naa25)
- rho1 (Rho family GTPase Rho1)
- pek1 (MAP kinase kinase Pek1)
- imp2 (F-BAR domain protein Imp2)
- gef3 (RhoGEF for Cdc42/Rho3/Rho4 (Gef3))
- mnn9 (mannan polymerase complex subunit Mnn9)
- mcs6 (transcription factor TFIIH associated cyclin-dependent protein kinase Mcs6)
- smc5 (Smc5-6 complex SMC P-loop ATPase subunit Smc5)
- shk1 (PAK-like kinase Shk1)
- med15 (mediator complex subunit Med15)
- sak1 (DNA-binding transcription factor Sak1)
- cdc15 (F-BAR domain protein Cdc15)
- spt20 (SAGA complex subunit Spt20)
- anp1 (mannan polymerase I complex subunit Anp1)
- pab1 (serine/threonine protein phosphatase PP2A regulatory subunit B-55 Pab1)
- pmh1 (transcription factor TFIIK complex ubiquitin-protein ligase E3 subunit, Pmh1)
- erg4 (C-24(28) sterol reductase Erg4)
- cwh43 (glycosylceramide biosynthesis protein)
- cnb1 (calcineurin regulatory subunit B)
- scw1 (RNA-binding protein Scw1)
- cdc4 (myosin II light chain cdc4)
- adn3 (transcription factor Adn3)
- spn2 (septin spn2)
- sbg1 (actinomyosin ring linker protein Sbg1)
- rng3 (UCS-domain protein Rng3)
- pic1 (INCENP-like protein Pic1)
- sgf73 (SAGA complex deubiquitinating submodule subunit Sgf73)
- orb6 (serine/threonine protein kinase Orb6)
- fkh2 (DNA-binding forkhead transcription factor Fkh2)
- rga7 (Rho-type GTPase-activating protein Rga7)
- lsd1 (histone demethylase SWIRM1)
- spt7 (SAGA complex bromodomain subunit Spt7)
- cdt1 (DNA replication licensing factor Cdt1)
- mtf1 (RNA polymerase-specificity factor Mtf1)
- grn1 (GTPase Grn1)
- spa2 (GTPase-activating protein)
- rga1 (Rho-type GTPase-activating protein Rga1)
- noc3 (Noc2p-Noc3p complex subunit Noc3)
- crm1 (karyopherin/importin beta family nuclear export signal receptor Crm1)
- red1 (protein Red1)
- its8 (pig-N family GPI synthesis protein)
- mob1 (Sid2-Mob1 kinase complex regulatory subunit Mob1)
- mrp1 (ncRNA)
- pck1 (protein kinase C (PKC)-like Pck1)
- mkh1 (MEK kinase (MEKK) Mkh1)
- apm1 (AP-1 complex subunit mu)
- nda3 (beta-1 tubulin)
- csc1 (FHA domain-containing protein)
- med31 (mediator complex subunit Med31)
- sid1 (PAK-like GC kinase Sid1)
- gon7 (EKC/KEOPS complex subunit Gon7)
- rga8 (putatiRho-type GTPase-activating protein Rga8)
- pps1 (CDP-diacylglycerol-serine O-phosphatidyltransferase Pps1)
- rpo41 (RNA polymerase Rpo41)
- ucp3 (GTPase-activating protein Ucp3)
- cdc8 (tropomyosin)
- rga5 (Rho-type GTPase-activating protein Rga5)
- osh3 (sterol transfer protein Osh3)
- rho4 (Rho family GTPase Rho4)
- bir1 (survivin Bir1)
- ace2 (DNA-binding transcription factor Ace2)
- lsd2 (histone demethylase SWIRM2)
- pkd2 (plasma membrane TRP-like calcium ion channel Pkd2)
- byr4 (two-component GAP Byr4)
- mac1 (protein Mac1)
- myo2 (myosin II heavy chain myo2)
- pos1 (protein Pos1)
- cyk3 (cytokinesis protein Cyk3)
- sep1 (DNA-binding forkhead transcription factor Sep1)
- fhl1 (DNA-binding forkhead transcription factor for ribosomal proteins Fhl1)
- erg2 (C-8 sterol isomerase Erg2)
- lkh1 (dual-specificity)
- ulp1 (SUMO deconjugating enzyme Ulp1)
- klp3 (kinesin-like protein Klp3)
- rpb7 (DNA-directed RNA polymerase II subunit Rpb7)
- red5 (zinc finger CCCH domain-containing protein)
- cut8 (nuclear proteasome tethering factor Cut8)
- stm1 (G-protein-coupled receptor Stm1)
- rgf2 (RhoGEF for Rho1 Rgf2)
- med8 (RNA polymerase II mediator complex subunit Med8)
- mbx1 (DNA-binding transcription factor, MADS-box Mbx1)
- nup211 (nucleoporin nup211)
- ase1 (antiparallel microtubule cross-linking factor Ase1)
- myp2 (Myo3-like myosin II heavy chain myp2)
- spt8 (SAGA complex subunit Spt8)
- rgf3 (RhoGEF for Rho1, Rgf3)
